# PMC2946283-1471-213X-10-98-S8.XLSX-Table S18 UP In ES-BC Vs ES-Unnamed 2

Organism: Homo sapiens
Source: Enrichr library Rummagene signatures
Set type: gene sets mined from supplementary tables of open-access papers
Resource: https://rummagene.com/

Labelled up (786):
A2M, ABCA1, ABCA8, ABCC5, ABLIM1, ABR, ABTB2, ACACB, ACOX2, ACSL1, ACSS2, ACTA1, ACTA2, ACTC1, ACTN2, ACYP2, ADAM11, ADAMTS9, ADARB1, ADCY6, ADGRA2, ADGRG1, ADPRHL1, ADSS1, AEBP1,
AFAP1, AFAP1L1, AFF3, AFP, AGT, AHI1, AHNAK, AK1, AKAP13, AKR1B10, AKR1B15, ALB, ALPK2, AMHR2, AMY1A, AMY1B, AMY1C, AMY2A, AMY2B, ANAPC16, ANKRD1, ANTXR1, ANTXR2, AP1M1, APCDD1,
APLP1, APOA1, APOA4, APOBEC2, APOC3, APOLD1, APPBP2, ARHGDIB, ARHGEF17, ARHGEF3, ARID5B, ARL1, ARL2BP, ARL3, ARL6IP5, ARMCX3, ART3, ASAP1, ASXL1, ATP1A1, ATP1B1, ATP2A2, ATP2B4, ATP7B, ATP9A,
ATXN1, B2M, BACH2, BAG3, BAMBI, BCHE, BGN, BIN1, BMI1, BMP1, BMP2, BMP5, BMPR2, BORCS7, BTG1, BTG2, C1QTNF6, C5, C7, CACNA1C, CACNB2, CACNB3, CADM1, CADPS, CADPS2,
CAMK2D, CAMK2N1, CAND2, CAP2, CAPN3, CAST, CASZ1, CAV2, CBX4, CCDC141, CCDC3, CCDC32, CCDC50, CCDC92, CCDC9B, CCL2, CCPG1, CD248, CD47, CD99L2, CDH10, CDH11, CDH17, CDH2, CDK19,
CDK20, CDK6, CDKN1C, CELF2, CERS6, CFB, CGB1, CGB2, CGB3, CGB5, CGB7, CGB8, CGNL1, CHN2, CHSY3, CHURC1, CIRBP, CKM, CLCN6, CLCNKA, CLCNKB, CLEC16A, CLIP3, CLIP4, CLSTN2,
CNN1, CNTFR, COBLL1, COL11A1, COL13A1, COL16A1, COL1A1, COL1A2, COL22A1, COL2A1, COL3A1, COL4A5, COL5A1, COL5A2, COL6A3, COLGALT2, COLQ, COMMD3, COMMD3-BMI1, CORIN, CORO6, CPE, CPEB3, CPED1, CPS1,
CRABP2, CREB1, CREB5, CREBRF, CRELD1, CRHBP, CRIP1, CRIP2, CRYL1, CSF3R, CSRNP1, CSRNP3, CTBS, CTSB, CUEDC1, CYFIP2, CYP46A1, DAB2, DACH1, DACT1, DACT3, DAZAP2, DCAF5, DCAF6, DCLK2,
DCN, DCTN3, DECR1, DENND1B, DENND5B, DENND6B, DGLUCY, DHRS1, DHRS9, DISP1, DKK3, DLK1, DMAC1, DNAJB9, DOK4, DPY19L1, DSP, DSTN, DUSP28, DUSP3, DUSP5, DYNC1I1, DYRK2, DYRK4, EBF3,
EDNRA, EFEMP2, EFNA1, EFNB3, ELAVL1, ENC1, ENO3, ENTREP1, EPAS1, EPM2AIP1, ERC2, ESRRG, ETFRF1, ETV5, EVL, EXT1, FAHD1, FAM110D, FAM120B, FAM13B, FAM168A, FAM222A, FBLN2, FBN2, FBXO32,
FGA, FGF9, FHL2, FHOD3, FILIP1, FILIP1L, FOSB, FOXC1, FOXJ2, FOXK1, FOXO3, FPGT-TNNI3K, FREM1, FREM2, FRMD3, FSD2, FTCD, FXYD6, FXYD6P3, FYTTD1, FZD1, FZD4, GADD45A, GALC, GARNL3,
GAS6, GASK1B, GATA4, GATA5, GCGR, GJB2, GLIS3, GLTP, GNS, GOLIM4, GOT1, GPR162, GPRC5C, GRK5, GSN, GSTK1, GSTM1, GSTM2, GSTM3, GSTM5, GUCY1A1, GYPC, H2BC13, HABP4, HACD1,
HAGH, HAND1, HAND2, HBEGF, HEG1, HEY1, HMGCS2, HOPX, HOXB2, HRC, HSPA5, HSPB1, HSPB3, HSPB7, HSPB8, HTRA1, IDH2, IDH3A, IDS, IER5L, IFIT1, IFIT1B, IFNAR1, IFT88, IGDCC3,
IGF2, IGFBP3, IGFBP5, IGFBP7, IGSF3, IL10RB, IL11RA, IL13RA1, IL17D, INIP, INSIG2, INTS6L, IRX3, IRX5, ISL1, ITGA1, ITGA8, ITGB1BP1, ITPRIPL2, JAG1, JPH2, JUP, KANK4, KAZALD1, KCNA5,
KCNH2, KCNIP4, KCTD10, KCTD12, KIAA0319, KIF26B, KIFAP3, KLF2, KLHDC8B, KLHL22, KLHL24, KLHL41, LAMA2, LAMA4, LAMA5, LAMC1, LBH, LCOR, LHB, LHFPL6, LIX1, LMO2, LNPK, LPIN1, LRCH3,
LRRC17, LRRN3, LRRN4, LSAMP, LUM, LY6H, MACROH2A1, MALT1, MAP1LC3B, MAP1LC3B2, MAP2K4, MAP3K1, MAP3K20, MAP4, MAPK4, MARCHF6, MARK1, MASP1, MATN2, MB, MBNL2, MEF2C, MEF2D, MEIS1, MEIS2,
MGAT3, MGST3, MIDEAS, MIMS2, MITF, MKLN1, MLIP, MLLT6, MMP15, MN1, MNDA, MOAP1, MOXD1, MPC1, MPPED2, MSRA, MSRB2, MSRB3, MST1, MST1L, MSX1, MSX2, MTSS1, MTURN, MTUS1,
MVB12B, MXD4, MXRA7, MYADM, MYH6, MYL4, MYL7, MYL9, MYLK3, MYO18A, MYOM1, MYRF, NAV2, NCALD, NCAM1, NCOA1, NCOA6, NDFIP1, NDFIP2, NDN, NDUFA1, NDUFAF3, NEBL, NEDD9, NELL1,
NEURL2, NEXN, NFIB, NFKB1, NFKBIZ, NID2, NIN, NKIRAS1, NKX2-5, NKX3-2, NME5, NOD1, NOSTRIN, NPNT, NPPA, NPTN, NR2F1, NR2F2, NRBP2, NREP, NRP1, NRSN2, NRTN, OAF, ODF2,
OPRL1, OXR1, P4HA2, PAG1, PALLD, PAM, PAPPA, PARM1, PCDH20, PCDH7, PCMTD1, PDGFC, PDGFD, PDGFRA, PDGFRB, PDLIM3, PDLIM5, PEA15, PENK, PFKFB3, PFKFB4, PFKP, PGM5, PHACTR3, PI4KA,
PIK3IP1, PKIA, PKP2, PLAAT1, PLAGL1, PLAT, PLCB1, PLCB4, PLD1, PLD3, PLEKHA2, PLEKHA6, PLEKHA7, PLN, PLOD2, PLPP7, PMP22, PNKD, POLR3GL, PON2, POPDC1, POPDC2, POPDC3, POSTN, PPARGC1A,
PPFIA4, PPFIBP1, PPIC, PPP1R13B, PPP1R14C, PPP1R1A, PRDM16, PRKAG2, PRKD1, PRNP, PROS1, PROX1, PRPH, PRRX1, PRSS23, PRSS35, PRXL2A, PTGR3, PTGS2, PTPRD, PTPRM, PTTG1IP, PURA, PURB, PYHIN1,
PYROXD2, RAB11FIP3, RAB22A, RAB27B, RAB33A, RAB40A, RAB40AL, RAB40B, RAB9B, RAI1, RALGDS, RALYL, RARB, RASGRP3, RASSF5, RBFOX2, RBM20, RBM24, RBP1, RCAN1, RCAN2, RCOR3, RDH10, RECK, REEP1,
REEP6, RELN, RERG, RFTN1, RGL1, RGS5, RHBDD2, RHOBTB3, RHOC, RHOQ, RILPL1, RIN2, RNASE4, RNF103, RNF14, RPS23, RPS6KA2, RRAGB, RSPO3, RTL8A, RTL8B, RTL8C, RYR2, SAP18, SARAF,
SAT1, SC5D, SCARB2, SCHIP1, SCMH1, SCRG1, SDK2, SEMA5A, SERPINA1, SERPINB6, SERTAD2, SERTM2, SGSM2, SH3BGRL2, SH3GLB1, SH3PXD2A, SH3RF2, SIRPA, SLC16A3, SLC20A2, SLC22A23, SLC25A12, SLC25A20, SLC25A4, SLC25A51,
SLC25A52, SLC30A7, SLC40A1, SLC46A3, SLC47A1, SLC47A2, SLC66A2, SLC6A16, SLC8A1, SLF2, SLIT2, SLIT3, SMAD3, SMAD6, SMAD7, SMAD9, SMAP2, SMARCD3, SMDT1, SMOC2, SMPX, SMTNL2, SMYD1, SMYD2, SNAP91,
SNCA, SNTA1, SORBS2, SORCS1, SOX9, SPARCL1, SPHKAP, SPINK1, SPON1, SPOP, SPTBN1, SRGAP3, SRPX, SSBP2, ST3GAL1, ST3GAL5, ST3GAL6, ST7, ST8SIA2, STRA6, SULF1, SULT1A1, SULT1A2, SULT1A3, SULT1A4,
SUN2, SUSD6, SVEP1, SVIL, SYNPO2L, SYTL4, TACC1, TANC1, TARS3, TBC1D9, TBX3, TCAP, TCEA2, TCEA3, TCEAL9, TCF21, TCF25, TCTN1, TECRL, TERF2IP, TEX2, TFAP2A, TGFB3, TGFBI, TGFBR2,
TGFBR3, TGM2, THBS4, THEM6, TIPARP, TMEM106C, TMEM151A, TMEM163, TMEM185A, TMEM263, TMEM47, TMEM50B, TMEM71, TMEM8B, TMOD1, TMX4, TNC, TNFAIP1, TNFAIP3, TNFRSF19, TNNC1, TNNI1, TNNI3K, TNNT2, TP53INP1,
TPD52L1, TPM1, TRAK2, TRH, TRIM44, TRIM55, TRIM8, TRIM9, TRO, TSC22D3, TSHZ1, TSHZ2, TSPAN18, TSPAN7, TSPAN9, TTC3, TTN, TXNIP, UBE2J1, UNC45B, UNC5B, UQCR10, USP47, VASH1, VCAM1,
VEGFB, VEGFC, VPS13B, VPS28, VPS41, VPS9D1, VTCN1, VWDE, WBP2, WDR13, WDR86, WLS, WNT2, WNT5A, WNT5B, WSB1, XIRP1, XPO4, XRN1, YPEL5, ZBTB16, ZBTB20, ZCCHC24, ZFHX3, ZFP36,
ZMIZ1, ZMYND11, ZNF22, ZNF25, ZNF385B, ZNF436, ZNF467, ZNF503, ZNF521, ZNF706, ZSWIM8

Study: PMC2946283
